Organism: Homo sapiens
Source: miEAA, GO Annotations indirect mature

microRNAs (1):
hsa-miR-16-5p

microRNA set: corticotropin-releasing hormone binding (GO:0051424)
